X-linked intellectual disability-short stature-overweight syndrome
Saccharomyces cerevisiae S288C, Alliance of Genome Resources disease annotations

A syndromic X-linked intellectual disability characterized by borderline to severe intellectual disability often associated with speech delay, short stature, elevated body mass index, and a truncal obesity pattern in older males that has material basis in hemizygous mutation in the THOC2 gene on chromosome Xq25.

Identifier: DOID:0112056
Synonyms: Kumar type of X-linked syndromic intellectual developmental disorder; MRX12; MRX35; MRXSK; XLID12; X-linked intellectual developmental disorder 12
Parent terms: is a syndromic X-linked intellectual disability; is a X-linked recessive disease
Evidence codes: IEA electronic annotation

Associated genes (1):
- THO2 (Tho2p): implicated via orthology, IEA based on THOC2 (Hsa), Thoc2 (Mmu)
